microRNA set: negative regulation of peptidyl-serine phosphorylation (GO:0033137)
Species: Mus musculus
Database: miEAA, GO Annotations indirect mature

microRNAs (98):
mmu-miR-882 mmu-miR-377-3p mmu-miR-541-5p mmu-miR-342-3p mmu-miR-181c-5p mmu-miR-214-3p mmu-miR-466e-5p mmu-miR-203-3p mmu-miR-466f-5p mmu-miR-23a-5p mmu-miR-27a-3p mmu-miR-466n-5p mmu-miR-149-5p mmu-miR-410-3p mmu-miR-199a-5p mmu-miR-205-5p mmu-miR-185-5p mmu-miR-19a-3p mmu-miR-144-3p mmu-miR-21a-5p mmu-miR-568 mmu-miR-15a-5p mmu-miR-1187 mmu-miR-335-3p mmu-miR-499-5p
mmu-miR-494-3p mmu-miR-466i-3p mmu-miR-125b-5p mmu-miR-374b-5p mmu-miR-466f mmu-miR-466a-5p mmu-miR-136-5p mmu-let-7b-5p mmu-miR-412-3p mmu-miR-365-3p mmu-miR-369-3p mmu-miR-340-5p mmu-miR-877-3p mmu-miR-669m-5p mmu-miR-741-3p mmu-miR-9-5p mmu-miR-466q mmu-miR-30e-5p mmu-miR-743a-3p mmu-miR-301b-3p mmu-miR-466f-3p mmu-miR-696 mmu-miR-687 mmu-miR-24-3p mmu-miR-7b-5p
mmu-miR-466l-5p mmu-miR-181b-5p mmu-miR-181d-5p mmu-miR-23a-3p mmu-miR-329-3p mmu-miR-466d-5p mmu-miR-466o-3p mmu-miR-466h-5p mmu-miR-466j mmu-miR-20a-5p mmu-miR-297a-5p mmu-miR-669f-3p mmu-miR-344e-3p mmu-miR-19b-3p mmu-miR-181a-5p mmu-miR-466k mmu-miR-221-3p mmu-miR-3473a mmu-miR-486a-5p mmu-miR-29b-3p mmu-miR-467a-5p mmu-miR-466m-3p mmu-miR-26a-5p mmu-miR-216a-5p mmu-miR-122-5p
mmu-miR-743b-3p mmu-miR-124-3p mmu-miR-26b-5p mmu-miR-324-3p mmu-miR-17-5p mmu-miR-1983 mmu-miR-217-5p mmu-miR-425-5p mmu-miR-301a-3p mmu-miR-466p-5p mmu-miR-18a-5p mmu-miR-31-5p mmu-miR-223-3p mmu-miR-466i-5p mmu-miR-210-3p mmu-miR-344d-3p mmu-miR-34b-5p mmu-miR-467f mmu-miR-362-3p mmu-miR-3065-5p mmu-miR-148a-3p mmu-miR-152-3p mmu-miR-466m-5p
